Transcription factor: ZNF491 (zinc finger protein 491)
Species: Homo sapiens
Database: ChEA3, ARCHS4 co-expression library
Content: the 300 genes whose expression follows the factor's most closely across public RNA-seq samples

Co-expressed genes (300):
TMED10P2, GAPDHP15, TMED10P1, GAPDHP39, GAPDHP67, GRPEL2P2, GAPDHP36, GAPDHP28, GAPDHP40, GAPDHP73, GAPDHP2, PROS2P, GAPDHP71, GAPDHP61, GAPDHP75, TAS2R63P, GAPDHP69, TAS2R19, SLC35E4, GAPDHP21, GAPDHP52, GAPDHP45, MRM1, NSMCE2, CLYBL,
GAPDHP44, GAPDHP64, GAPDHP1, GAPDHP62, POLR2C, OTUD6B, GAPDHP65, GAPDHP42, GAPDHP33, ELAVL1, TMEM161BP1, YARS2, GAPDHP63, SLC67A2, KPTN, GAPDHP38, ZNF71, ADAT2, POFUT3, EIF2S2, GPN2, VTI1A, LGALS3, ETV4, GAPDHP24,
NUDT13, STX17, STX6, GAPDHP59, DGKG, EIF4G2, SPRY2, PIH1D1, ACTR1B, PEX12, KCNJ14, GAPDHP46, CIAO3, FXYD5, FAABTP, LRRC57, PNO1, UBE2K, TMED10, RAB7A, GRPEL2, RNF26, ELF1, GAPDHP58, FNTB,
METTL8, SUV39H1, FAM151B, PPCDC, SRFBP1, ERAL1, ZNF346, TRIM39, QTGAL, PIGL, ORMDL1, HADHA, ZNF383, TMEM41A, LZTS1, CYP20A1, ALKBH1, PGGT1B, SERPINB1, TMEM161B, S100A6, COQ10B, GAPDHP70, MRPL19, STN1,
PANX1, YIPF3, ZSCAN21, GPKOW, ASPRV1, GORASP1, GAPDHP68, TBC1D20, CHURC1-FNTB, BIRC6, PPP2R5E, ZSCAN22, ZNF121, COQ10BP2, BTBD8, PANK3, GAPDHP60, GAPDHP32, PROS1, MTHFD2L, ERCC8, GAPDHP27, HEMK1, PSMD11, CYB5R5,
GAPDHP29, FICD, SLCO4A1, TADA1, ARL10, MAP2K3, NKAP, TRIB2, BCDIN3D, TAS2R64P, FBXW2, ZIK1, RBM14-RBM4, SOX11, RBM4, NAIF1, KANK1, MMP16, MLLT11, NREP, BFAR, PSMB4, TUBA1A, SSBP2, PDGFRA,
NFIA, FCHSD2, GAPDHP41, SLC35E3, LRPAP1, TUBB3, RANBP17, CTAGE7P, CRMP1, YWHAEP2, MAP2, PSMB1, MAEA, IGHD1-1, IGHD1-14, IGHD1-20, IGHD1-26, IGHD1-7, IGHD1OR15-1A, IGHD1OR15-1B, IGHD2-21, IGHD4-11, IGHD4-17, IGHD4-23, IGHD4-4,
IGHD4OR15-4A, IGHD4OR15-4B, IGHD5-12, IGHD5-18, IGHD5-24, IGHD5-5, IGHD5OR15-5A, IGHD5OR15-5B, IGHD6-13, IGHD6-19, IGHD6-25, IGHD6-6, IGHD7-27, IGHVIII-22-2, TRBD1, TRDD1, TRDD2, TRDD3, NMTRS-TGA3-1, TRIM60P10Y, ELOCP4, IGHD3OR15-3A, IGHD3OR15-3B, TSPY21P, HTR1F,
KRTAP5-14P, ELOCP13, MRPS27, MARCHF6, MTND3P3, TSPY16P, IGHD2OR15-2A, IGHD2OR15-2B, GAPDHP72, GSTA4, WSB1, ELOCP9, CDY8P, FNBP1L, MTND3P20, GAPDHP66, ZNF543, SCARB2, ATAT1, SOX4, NFIB, BCL11A, WNK3, BRK1P2, ZNF106,
TRIM36, PSMC6, IGKV2D-36, PCDHB2, ACTG1P9, STMN1, TTC3, NOVA1, GPAT4, MAGED4B, RPL12, TUBB2B, ZNF197, UPF1, ZNF300, ST8SIA2, ELOCP10, ELOCP34, TAGLN3, FXYD6, TTC23, PGAP1, RAB1B, USP9YP24, DCC,
CRIPTOP1, MAPK10, NACC1, DUSP4, DUTP8, DPH6, TP53TG3B, STRC, WDR1, OR1L8, FZD3, HDGF, DPYSL5, IGHVII-67-1, PHLDA1, ARF3, ANXA11, DPYSL2, USP9YP3, CHMP4B, DAZAP1, LRRC49, UBE2V1P7, CRYGA, FOXG1,
HNRNPL, CSRNP3, ELOCP17, MINK1, U2AF2, RBMY2UP, TP53BP1, USP9YP8, PFN2, CDH7, TRAF7, GNG2, CAPNS1, FAM120A, ZNF598, SZRD1, MAGED4, MOGS, DUSP6, MYEF2, HNRNPAB, EIF4G1, PPP6R1, HNRNPUL1, ELAVL4
